# decreased protein localization to chromatin at tRNA genes

Organism: Schizosaccharomyces pombe
Source: PomBase single-locus phenotype annotations

A cell phenotype observed in the vegetative growth phase of the life cycle in which the localization of a protein to chromatin at tRNA genes is decreased.

Genes whose perturbation gives this phenotype (3):
- ppn1 (cleavage and polyadenylation specificity factor complex-associated protein): ppn1delta (deletion, Chromatin immunoprecipitation experiment) PMID:24945319
- sfc3 (transcription factor TFIIIC subunit Sfc3): sfc3-1 (unknown, Not assayed or wild type, Chromatin immunoprecipitation experiment) PMID:24945319
- swd22 (Set1C-histone-H3K4 methyltransferase complex subunit Swd2): swd22delta (deletion, Chromatin immunoprecipitation experiment) PMID:24945319

Identifier: FYPO:0004081
Synonyms: decreased protein localisation to chromatin at tRNA genes; decreased protein localization to chromatin at transfer RNA genes; decreased protein localization to chromatin at tRNA genes during vegetative growth; reduced protein localization to chromatin at tRNA genes
Parent terms: is a abnormal protein localization to chromatin during vegetative growth; is a decreased protein localization to chromatin
